# germline stem cell

Organism: Danio rerio
Source: ZFIN single-gene phenotypes, by affected structure or process
Aspect: zebrafish anatomy

A stem cell that can give rise to cell types of the germ-line.

Genes whose perturbation gives this phenotype (1):
- nanos2 (nanos homolog 2): (absent) nanos2<zf3087/zf3087> ZDB-PUB-190214-9; (absent) nanos2<zf3088/zf3088> ZDB-PUB-190214-9

Identifier: ZFA:0005956
Parent terms: is a stem cell
